Organism: Homo sapiens
Source: miEAA, miRWalk GO mature

microRNAs (17):
- hsa-miR-26b-5p
- hsa-miR-16-5p
- hsa-miR-769-5p
- hsa-miR-296-3p
- hsa-miR-124-3p
- hsa-miR-149-5p
- hsa-miR-505-3p
- hsa-miR-92b-3p
- hsa-miR-1226-3p
- hsa-miR-20a-5p
- hsa-miR-17-5p
- hsa-miR-744-5p
- hsa-miR-1229-3p
- hsa-let-7b-5p
- hsa-miR-335-5p
- hsa-miR-378c
- hsa-miR-193b-3p

microRNA set: GO0070544 histone h3 k36 demethylation
